GO term: single-stranded DNA binding
Species: Dictyostelium discoideum
Database: Gene Ontology annotations
Description: Binding to single-stranded DNA.
Identifier: GO:0003697
Synonyms: ssDNA binding
Parent terms: is a DNA binding
Child terms with annotated genes: sequence-specific single stranded DNA binding (3); DNA/DNA annealing activity (2)
Aspect: molecular function
Evidence codes: IBA biological aspect of ancestor; IEA electronic annotation; ISS sequence or structural similarity

Genes annotated directly (9):
- DDB_G0270054 (ssDNA-binding transcriptional regulator): enables, ISS
- DDB_G0273139 (hypothetical protein): enables, IEA; ISS; IBA
- DDB_G0273611 (hypothetical protein): enables, IEA; ISS; IBA
- DDB_G0274901 (hypothetical protein): enables, IEA; IBA
- DDB_G0275335 (ssDNA-binding transcriptional regulator): enables, ISS
- DDB_G0288209 (T7-like mitochondrial DNA helicase): enables, IEA; ISS; IBA
- mcm6 (MCM family protein): contributes to, ISS | enables, IBA
- recA (DNA recombination protein): enables, IEA; IBA
- rpb7 (DNA-directed RNA polymerase II subunit 7): enables, ISS PMID:14704357

Genes annotated directly: enables, IBA (25):
DDB_G0285287, DDB_G0269692, smc5, cdc45, DDB_G0288725, DDB_G0277307, DDB_G0287071, ercc4, mcm7, mcm4, mcm9, mcm2, DDB_G0273869, DDB_G0279501, ercc1, DDB_G0278063, DDB_G0272839, mcm8, smc6, polA1, mcm3, DDB_G0293414, DDB_G0273125, mcm5, xrcc3

Genes annotated directly: enables, IEA (6):
DDB_G0270384 DDB_G0288913 DDB_G0294290 mgm101 rad18 rpc3

Further genes annotated to more specific terms (5):
DDB_G0274965 DDB_G0286375 DG1080 rad50 rfa1
